acute myeloid leukemia (part 1 of 3)
Mus musculus, Rat Genome Database disease ontology annotations

A myeloid leukemia that is characterized by the rapid growth of abnormal white blood cells that accumulate in the bone marrow and interfere with the production of normal blood cells.

Identifier: DOID:9119
Synonyms: acute myeloblastic leukaemia; acute myeloblastic leukemia; acute myeloblastic leukemias; Acute Myelocytic Leukemia; Acute Myelocytic Leukemias; acute myelogenous leukaemia
Parent terms: is a myeloid leukemia
Child terms with annotated genes: acute promyelocytic leukemia (63); childhood acute myeloid leukemia (1); acute erythroid leukemia (13); acute myelomonocytic leukemia (7); acute megakaryocytic leukemia (25); acute monocytic leukemia (3); Familial Platelet Disorder with Associated Myeloid Malignancy (3); Therapy-related Acute Myeloid Leukemia (4); Familial Erythroleukemia (1); Monosomy 7 Myelodysplasia and Leukemia Syndrome (1)
Evidence codes: EXP inferred from experiment; IAGP association of genotype and phenotype; IDA direct assay; IMP mutant phenotype; ISO sequence orthology

Genes annotated directly (530):
- Ctla4: ISO PMID:19092854
- Lbr: ISO from ClinVar PMID:18382993
- Ercc2: ISO PMID:22496165 | disease progression, ISO PMID:20141440; ISO PMID:21394217
- Septin9: ISO from ClinVar; ISO from CTD PMID:10339604
- Card14: ISO from ClinVar PMID:25741868
- Nup205: ISO from ClinVar PMID:25741868
- Dmxl2: ISO from ClinVar PMID:25741868
- Abcc4: ISO from ClinVar PMID:25741868
- Ctsh: ISO from ClinVar; ISO from CTD PMID:17330099
- Serpinh1: ISO from ClinVar PMID:25741868
- Fadd: disease progression, ISO PMID:15520222
- Fhl2: ISO from CTD PMID:17330099
- Zeb2: ISO from ClinVar PMID:28492532
- Mecp2 (methyl CpG binding protein 2): ISO from ClinVar PMID:34837432
- Eno2: ISO from CTD PMID:17330099
- Mir155: ISO PMID:26923190; ISO PMID:28989535
- Abl1: ISO PMID:12161353
- Brwd3 (bromodomain and WD repeat domain containing 3): ISO from ClinVar PMID:25741868
- Kras: ISO from CTD; ISO from OMIM; ISO from ClinVar PMID:12720172; 3 more
- Usp18: ISO from ClinVar PMID:25741868
- Cyp2d22: ISO from ClinVar PMID:15159443 | susceptibility, ISO PMID:11037802 | treatment, ISO PMID:21518482
- S100a10: ISO from CTD PMID:17330099
- Lacc1: ISO from ClinVar PMID:25741868
- Ripor2: ISO from ClinVar PMID:28492532
- Gfi1b: ISO PMID:17156408
- Malat1: ISO from CTD PMID:29119387
- Asxl1: IAGP from MouseDO; ISO from ClinVar | disease progression, ISO PMID:20693432
- Brd7 (bromodomain containing 7): ISO from ClinVar; ISO PMID:18772500 | susceptibility, ISO PMID:18772500
- Kmt2b: susceptibility, IMP PMID:25079327
- Pvr (poliovirus receptor): ISO from ClinVar; ISO from CTD PMID:29855615
- Aqp9: ISO from CTD PMID:16968895
- Nup98: ISO from CTD PMID:21441929
- Mybl2: IAGP from MouseDO; ISO from ClinVar
- Cplane1: ISO from ClinVar PMID:25741868
- Col11a1 (collagen, type XI, alpha 1): ISO from ClinVar PMID:28492532
- Pla2g4a: ISO from ClinVar PMID:25741868
- Ddx3x: ISO from ClinVar PMID:28492532
- Flt3: IAGP from MouseDO; IMP PMID:24184354; ISO from OMIM; 5 more | disease progression, ISO PMID:16642044 | treatment, ISO PMID:23969938
- Snx14: ISO from ClinVar PMID:25741868
- Card11: ISO from ClinVar PMID:25741868
- Map3k7: ISO from ClinVar PMID:28492532
- Birc2: ISO from ClinVar PMID:25741868
- Dld: ISO from ClinVar PMID:25741868
- Pdcd1: treatment, IMP PMID:26712908
- Bcl2: ISO from ClinVar; ISO from CTD PMID:23906301 | severity, ISO PMID:19520430; ISO PMID:25216797 | susceptibility, ISO PMID:25957891
- Runx1: ISO from OMIM; ISO from ClinVar PMID:10068652; ISO PMID:11023523; 2 more | disease progression, ISO PMID:12760263; ISO PMID:19808697
- Mlf1: ISO PMID:15659732
- Cbfb: ISO from ClinVar; ISO from CTD PMID:18206229
- Cep104: ISO from ClinVar PMID:25741868
- Dapk1: ISO from ClinVar; ISO from CTD PMID:19874806
- Dctn1: ISO from ClinVar PMID:19506225
- Asxl2: ISO from ClinVar; ISO from CTD PMID:27798625
- Tlr7: ISO from ClinVar PMID:25741868
- Spi1: IAGP from MouseDO; ISO from CTD PMID:26237430
- Abca1: ISO from ClinVar PMID:15935359
- Mthfr: ISO PMID:17156840
- Pik3cd: ISO from ClinVar PMID:25741868
- H2-Ab1: ISO from ClinVar; ISO PMID:17237562; ISO PMID:20051322
- Abcd4: ISO from ClinVar PMID:25741868
- Fyb1: ISO from ClinVar PMID:25741868
- Lpin1: ISO from ClinVar PMID:25741868
- Lpp: ISO from CTD; ISO from OMIM; ISO from ClinVar PMID:25741868
- Morc2a (microrchidia 2A): ISO from ClinVar PMID:25741868
- Phf6: ISO from ClinVar | severity, ISO PMID:31186809
- Ahdc1 (AT hook, DNA binding motif, containing 1): ISO from ClinVar PMID:25741868
- Cep164: ISO from ClinVar PMID:25741868
- Taf13: ISO from ClinVar PMID:25741868
- Lamb1 (laminin B1): ISO from ClinVar PMID:16199547
- Atp6v0a2: ISO from ClinVar PMID:17576681
- Ndufv3 (NADH:ubiquinone oxidoreductase core subunit V3): ISO from ClinVar PMID:24033266
- Lct: ISO from ClinVar PMID:25741868
- Cox10: ISO from ClinVar PMID:22592081
- Eif4ebp1: ISO from CTD PMID:19458359
- Ltbp4: ISO from ClinVar PMID:28492532
- Foxo1: ISO from CTD PMID:17330099
- Clcn5: ISO from ClinVar PMID:25741868
- Anxa4 (annexin A4): ISO from ClinVar; ISO from CTD PMID:17330099
- Crebbp: IAGP from MouseDO; ISO PMID:12461753; ISO from ClinVar PMID:27993330
- Ubr4: ISO from ClinVar PMID:25741868
- Adcy7: ISO from ClinVar; ISO from CTD PMID:18206229
- Ddx11: ISO from ClinVar PMID:25741868
- Sting1: ISO from ClinVar PMID:25741868
- Stat3: ISO from CTD PMID:19796711
- Etfdh: ISO from ClinVar PMID:28492532
- Nqo1: ISO PMID:19456854
- Cycs (cytochrome c, somatic): ISO from ClinVar PMID:25741868
- Dock8: ISO from ClinVar PMID:24033266
- Brd4: IMP PMID:21814200; ISO from ClinVar
- Invs: ISO from ClinVar PMID:25741868
- Myc: ISO from CTD PMID:25956709
- Letm1: ISO from ClinVar PMID:28492532
- Lig1: ISO from ClinVar PMID:24033266
- Csf3 (colony stimulating factor 3 (granulocyte)): ISO from CTD PMID:7528855 | treatment, ISO PMID:10673519
- Baalc: ISO from CTD PMID:19822134
- Ift74: ISO from ClinVar PMID:16199547
- Diaph1: ISO from ClinVar PMID:24033266
- Wac: ISO from ClinVar PMID:25741868
- Npm1: ISO from OMIM; ISO from ClinVar PMID:15659725; ISO PMID:15659725; 4 more | disease progression, ISO PMID:17957027; ISO PMID:25992555 | onset, IMP PMID:21441929
- Alg1: ISO from ClinVar PMID:16199547
- Tfr2 (transferrin receptor 2): disease progression, ISO PMID:15015967
- Cubn: ISO from ClinVar PMID:25741868
- Dysf: ISO from ClinVar PMID:16199547
- Atp2a1: ISO from ClinVar PMID:25741868
- Tnfsf9: ISO PMID:11564827
- Itgav (integrin alpha V): ISO from ClinVar | treatment, ISO PMID:23770013
- Stim1: ISO from ClinVar PMID:25741868
- Lrrc56: ISO from ClinVar PMID:11150980
- Scn8a (sodium channel, voltage-gated, type VIII, alpha): ISO from ClinVar PMID:25741868
- Rfwd3: ISO from ClinVar PMID:28492532
- Dlec1: ISO from ClinVar | treatment, ISO PMID:27168825
- Adk: ISO from ClinVar PMID:28492532
- Polr3a: ISO from ClinVar PMID:16199547
- Cdk6: ISO from ClinVar; ISO from CTD PMID:18206229
- Myh7b: ISO from ClinVar PMID:28492532
- Gapvd1: ISO from ClinVar PMID:25741868
- Neb: ISO from ClinVar PMID:25741868
- Crispld2: ISO from ClinVar PMID:25741868
- Trio: ISO from ClinVar; ISO from CTD PMID:18206229
- Kdsr: ISO from ClinVar PMID:25741868
- Stat1: ISO from ClinVar PMID:25741868
- Bmi1: ISO PMID:16105758
- C2cd3: ISO from ClinVar PMID:25741868
- Ehd3: ISO from CTD PMID:17330099
- Frem1: ISO from ClinVar PMID:25736269
- Srsf2: severity, ISO PMID:22431577
- Wt1: ISO from ClinVar PMID:18559874; ISO from CTD PMID:19822134
- F2: ISO from ClinVar PMID:28492532
- Ca8: ISO from ClinVar PMID:25741868
- Tcn2: ISO PMID:1059479
- Megf8: ISO from ClinVar PMID:28492532
- Rgs2: ISO from CTD PMID:17330099
- Rb1 (RB transcriptional corepressor 1): ISO from ClinVar PMID:25741868
- Irf2bp2: ISO from ClinVar PMID:25741868
- Kmt2c: ISO from ClinVar; ISO from CTD PMID:24794707
- Fancc: susceptibility, ISO PMID:12670332
- Nlrp1a (NLR family, pyrin domain containing 1A): ISO from ClinVar PMID:25741868
- Ptprc: ISO from ClinVar PMID:25741868
- Slc6a6 (solute carrier family 6 (neurotransmitter transporter, taurine), member 6): ISO from ClinVar; ISO from CTD PMID:40369079
- Bach2: ISO from ClinVar; ISO from CTD PMID:21441929
- Sec24d: ISO from ClinVar PMID:25741868
- Zcchc8: ISO from ClinVar PMID:25741868
- Katnal2 (katanin p60 subunit A-like 2): ISO from ClinVar PMID:28492532
- Hspb1 (heat shock protein family B (small) member 1): ISO from CTD PMID:17330099
- Picalm: ISO from CTD; ISO from OMIM; ISO from ClinVar PMID:24033266 | susceptibility, ISO PMID:12461747
- Cacnb2: ISO from ClinVar PMID:28492532
- Cflar: disease progression, ISO PMID:23167276
- Nbea: ISO from ClinVar PMID:25741868
- Atp13a2: ISO from ClinVar PMID:18414213
- Ttn: ISO from ClinVar PMID:22335739
- Max: ISO from ClinVar PMID:28492532
- Ankrd26: ISO from ClinVar PMID:25741868
- Anxa2: ISO from CTD PMID:17330099
- Ranbp2: ISO from ClinVar PMID:28492532
- Hibch: ISO from ClinVar PMID:25741868
- Cyp1a1: ISO PMID:19456854 | disease progression, ISO PMID:15996939
- Calr: ISO from ClinVar; ISO PMID:26640226
- Chmp5: ISO from CTD PMID:17708794
- Cdkn2b: IDA PMID:14681685; ISO PMID:9001419 | disease progression, ISO PMID:11064355; ISO PMID:15863205 | susceptibility, ISO PMID:25616284 | treatment, ISO PMID:27168825
- Tdp1: ISO from ClinVar PMID:25741868
- Trip11: ISO from ClinVar PMID:25741868
- Espl1: ISO from ClinVar PMID:25741868
- Col4a5: ISO from ClinVar PMID:10094548
- Mecom: ISO from ClinVar; ISO from CTD PMID:30472098
- Etv6: ISO from CTD; ISO from OMIM; ISO PMID:10502316; 3 more
- Pomt1: ISO from ClinVar PMID:18414213
- Pramex1: ISO PMID:20376794
- Dock7: ISO from ClinVar PMID:28492532
- Hoxa9 (homeobox A9): ISO from CTD PMID:22541086
- Idh1: ISO from CTD PMID:25324972; ISO from ClinVar PMID:27993330 | disease progression, ISO PMID:20368543; ISO PMID:25324972
- Ptpro: ISO from ClinVar PMID:25741868
- Atp7b: ISO from ClinVar PMID:25741868
- Fancd2: ISO from ClinVar PMID:17436244
- Dnmt1: ISO PMID:11222358; ISO from ClinVar PMID:25741868
- Recql4 (RecQ protein-like 4): ISO from ClinVar PMID:17576681
- Mvk: ISO from ClinVar PMID:16835861
- Cebpd: ISO from CTD PMID:17234736
- Gfi1: ISO from CTD PMID:17330099 | susceptibility, ISO PMID:20075157
- Il10: disease progression, ISO PMID:23357299
- Wdr37: ISO from ClinVar PMID:25741868
- Ciita: ISO from ClinVar PMID:28492532
- Lamb2: ISO from ClinVar PMID:25741868
- Dnajb11: ISO from ClinVar PMID:25741868
- Lss: ISO from ClinVar PMID:17576681
- Rasgrp2: ISO from ClinVar PMID:19064721
- Vsig4: ISO from CTD PMID:18206229
- Psip1: ISO from CTD PMID:17330099
- H1f2: ISO from CTD PMID:17330099
- Anxa11: ISO from ClinVar PMID:25741868
- Cxcr4: disease progression, ISO PMID:24035716 | treatment, ISO PMID:26031918
- Bard1: ISO from ClinVar PMID:28492532
- Msh6: ISO from ClinVar PMID:25741868
- Braf: ISO from ClinVar PMID:25741868
- P3h1: ISO from ClinVar PMID:25741868
- Gas2l1: ISO from CTD PMID:17330099
- Tgds: ISO from ClinVar PMID:28492532
- Szt2: ISO from ClinVar PMID:25741868
- Gstp1 (glutathione S-transferase, pi 1): susceptibility, ISO PMID:11553769; ISO PMID:11906705; ISO PMID:21729529
- Lama5: ISO from ClinVar PMID:25741868
- Cebpa: IAGP from MouseDO; ISO from OMIM; ISO from ClinVar PMID:11242107; 1 more
- Prepl: ISO from ClinVar PMID:25741868
- Dpyd (dihydropyrimidine dehydrogenase): ISO from ClinVar PMID:10071185
- Nectin2: ISO from CTD PMID:29855615
- Mn1: ISO from CTD PMID:19822134
- Fbxo38: ISO from ClinVar PMID:28492532
- Col9a2: ISO from ClinVar PMID:17576681
- Coq8b: ISO from ClinVar PMID:25741868
- Stat2: ISO from ClinVar PMID:28492532
- H1f0: ISO from CTD PMID:17330099
- Dnajc13: ISO from ClinVar PMID:25393719
- Cyp2b10: susceptibility, ISO PMID:19144407
- Setd2: ISO from ClinVar PMID:24509477
- Cfap418: ISO from ClinVar PMID:28492532
- Tsc2: ISO from CTD PMID:19250671
- Sod2: ISO PMID:1596865 | disease progression, ISO PMID:16769586
- Acsl6: ISO PMID:10502316
- Il1a: treatment, ISO PMID:2460157
- Rpl22: ISO from ClinVar PMID:22976955
- Syne1: ISO from ClinVar PMID:25401298
- Sbf2: ISO from ClinVar PMID:25741868
- Zfp91: ISO PMID:12738986
- Alg6: ISO from ClinVar PMID:28492532
- Gata1: disease progression, ISO PMID:7579412
- Syngr1: ISO from CTD PMID:17330099
- Ddx41: ISO from ClinVar PMID:25741868
- Vps13b: ISO from ClinVar PMID:16648375
- Thada: ISO from ClinVar PMID:25741868
- Gstm1: disease progression, ISO PMID:18035413; ISO PMID:22924777 | susceptibility, ISO PMID:11488937
- Atm: ISO from ClinVar PMID:11849780
- Ezh2: ISO PMID:21125401 | disease progression, IMP PMID:22677129 | susceptibility, ISO PMID:23099237
- Pxdn: ISO from CTD PMID:17330099
- Sgk1: ISO from ClinVar; ISO from CTD PMID:17330099
- Kit: ISO from CTD; ISO from OMIM; ISO from ClinVar PMID:15790786
- Anxa5: ISO from CTD PMID:17330099
- Idh2: ISO from ClinVar PMID:20171147; ISO from CTD PMID:25324972 | disease progression, ISO PMID:20368543; ISO PMID:25324972
- Col6a1 (collagen, type VI, alpha 1): ISO from ClinVar PMID:25741868
- Eogt: ISO from ClinVar PMID:25741868
- Csf2: ISO from CTD PMID:21441929 | treatment, ISO PMID:1826536
- Tert: ISO from CTD; ISO from OMIM; ISO from ClinVar PMID:15814878 | disease progression, ISO PMID:23826993
- Ryr2: ISO from ClinVar PMID:25741868
- Dbt: ISO from ClinVar PMID:25741868
- Cacna1d: ISO from ClinVar PMID:28492532
- Ercc6: ISO from ClinVar PMID:25741868
- Aars2: ISO from ClinVar PMID:25741868
- Runx3: ISO from CTD PMID:18206229
- Cdkn1b: ISO from ClinVar; ISO PMID:9171997
- Nsd1: ISO from ClinVar PMID:12464997 | severity, ISO PMID:23630019
- Homer2: ISO from ClinVar PMID:25741868
- Svil: ISO from CTD PMID:17330099
- Pdgfra: ISO from ClinVar PMID:20169295
- Capg: ISO from CTD PMID:18206229
- Eif2b3: ISO from ClinVar PMID:25741868
- Bbs9: ISO from ClinVar PMID:25741868
- Pex1 (peroxisomal biogenesis factor 1): ISO from ClinVar PMID:25741868
- Spry4: ISO from CTD PMID:25822087
- Ncor2: ISO from ClinVar PMID:25741868
- Kmt2a: IAGP from MouseDO; ISO from CTD PMID:10339604; ISO PMID:8361504 | ameliorates, IMP PMID:26927674 | treatment, ISO PMID:33542482
- Cwf19l1 (CWF19 like cell cycle control factor 1): ISO from ClinVar PMID:25741868
- Adamts10: ISO from ClinVar PMID:25741868
- Ptgs1: ISO from ClinVar PMID:25741868
- Fxyd6: ISO from CTD PMID:17330099
- Mtrr: ISO from ClinVar | susceptibility, ISO PMID:18774170
- Tmem126a (transmembrane protein 126A): ISO from ClinVar PMID:25741868
- Dnajc21: ISO from ClinVar PMID:25741868
- Alpk3: ISO from ClinVar PMID:24033266
- Strc: ISO from ClinVar PMID:24033266
- Pts: ISO from ClinVar PMID:28492532
- Depdc5: ISO from ClinVar PMID:25741868
- Ggcx: ISO from ClinVar PMID:25741868
- Met: ISO from CTD PMID:22683780
- Cacna1h: ISO from ClinVar PMID:25741868
- Dnah8: ISO from ClinVar PMID:25741868
- Tgfbr1: ISO from ClinVar PMID:25741868
- Fra10ac1: ISO from ClinVar PMID:25741868
- Chi3l1 (chitinase 3 like 1): severity, ISO PMID:16361549
- Cd86: IMP PMID:19197726; ISO from ClinVar | severity, ISO PMID:16115907
- Sdha: ISO from ClinVar PMID:25741868
- Ctr9: ISO from ClinVar PMID:28492532
- Gabbr2: ISO from ClinVar PMID:28492532
- Ccdc88c: ISO from ClinVar PMID:18414213
- Hmox1: ISO PMID:19268504
- Pax6: ISO from ClinVar PMID:17576681
- Pole (polymerase (DNA directed), epsilon): ISO from ClinVar PMID:25741868
- Scarb1: ISO from ClinVar PMID:25741868
- Taldo1: ISO from ClinVar PMID:25741868
- Sbds: ISO from ClinVar PMID:12496757
- Trh: ISO from CTD PMID:18206229
- Sparc: ISO from CTD PMID:18206229
- Cdh1: ISO from ClinVar | disease progression, ISO PMID:15863205
- Ctsz: ISO from CTD PMID:17330099
- Clcn2: ISO from ClinVar PMID:25741868
- Phgdh: ISO from ClinVar PMID:25741868
- Vegfa: disease progression, ISO PMID:17983459
- Afg2a: ISO from ClinVar PMID:25741868
- Clmn: ISO from ClinVar PMID:25741868
- Lpar1: ISO from CTD PMID:17330099
- Mfn2: ISO from ClinVar PMID:16043786
- Cdan1: ISO from ClinVar PMID:25741868
- Pygl: ISO from ClinVar PMID:25741868
- Tgfb1: ISO from ClinVar PMID:25741868
- Nf1: ISO from CTD PMID:21441929; ISO from ClinVar PMID:28492532 | disease progression, ISO PMID:12518368 | severity, ISO PMID:23460398
- Mycbp2: ISO from ClinVar PMID:25741868
- Zrsr2: ISO PMID:25550361; ISO PMID:32027246
- Pacs1: ISO from ClinVar PMID:25741868
- Nop10: ISO from ClinVar PMID:25741868
- Wnk1: ISO from ClinVar PMID:25741868
- Ephx1: ISO PMID:11849215; ISO from CTD PMID:29605894
- Rubcn: ISO from ClinVar PMID:25741868
- Nars2: ISO from ClinVar PMID:25741868
- Abcc3: ISO from ClinVar | disease progression, ISO PMID:26512967
- Itpr1: ISO from ClinVar PMID:25741868
- Insl6: ISO from ClinVar PMID:25741868
- Hspg2 (perlecan (heparan sulfate proteoglycan 2)): ISO from ClinVar PMID:26467025
- Vps13a: ISO from ClinVar PMID:25741868
- Sgpl1: ISO from ClinVar PMID:25741868
- Mki67: ISO from ClinVar PMID:25741868
- Vopp1: ISO from CTD PMID:18206229
- Gstt1 (glutathione S-transferase, theta 1): disease progression, ISO PMID:18035413 | susceptibility, ISO PMID:11488937
- Dhx15: ISO from CTD PMID:27798625
- Rtn2: ISO from ClinVar PMID:25741868
- Syt2: ISO from ClinVar PMID:25741868
- Pign: ISO from ClinVar PMID:25741868
- Actg1: ISO from ClinVar PMID:24033266
- Nup93: ISO from ClinVar PMID:25741868
- Synj1: ISO from ClinVar PMID:25741868
- Rac3: ISO from CTD PMID:35331739
- Myh11: ISO from CTD PMID:18206229
- Zfyve27: ISO from ClinVar PMID:16826525
- Nras: ISO from ClinVar PMID:17332249; ISO PMID:21283084; ISO from CTD PMID:27992414 | disease progression, IMP PMID:18952898; ISO PMID:25204082
- Vps45: ISO from ClinVar PMID:25741868
- Mllt10: ISO from CTD; ISO from OMIM; ISO from ClinVar PMID:25741868
- Fdxr (ferredoxin reductase): ISO from ClinVar PMID:25741868
- Fan1: ISO from ClinVar PMID:28492532
- Clpb: ISO from ClinVar PMID:25741868
- Kat6a (K(lysine) acetyltransferase 6A): ISO from ClinVar; ISO PMID:12676584
- Id2: ISO from CTD PMID:17330099
- Muc16: ISO from ClinVar PMID:25741868
- Notch1: ISO from ClinVar PMID:15472075
- Agrn: ISO from ClinVar; ISO from CTD PMID:17330099
- Dnmt3a (DNA methyltransferase 3A): ISO from OMIM; ISO PMID:11222358; ISO PMID:22291079; 2 more | disease progression, ISO PMID:24512939; ISO PMID:26242829 | susceptibility, ISO PMID:21415852 | treatment, ISO PMID:25609058
- Socs1: ISO PMID:12759928
- Prkg1: ISO from ClinVar PMID:25741868
- Nfkb2: ISO from ClinVar PMID:24033266
- Fermt3: disease progression, ISO PMID:22391155
- Sh3bp2: ISO from ClinVar PMID:28492532
- Csf1r: ISO from ClinVar; ISO from CTD PMID:1390197
- Nprl3 (nitrogen permease regulator-like 3): ISO from ClinVar PMID:25741868
- Sp110: ISO from ClinVar PMID:25741868
- Tcea2 (transcription elongation factor A (SII), 2): ISO from CTD PMID:17330099
- Gpx1: disease progression, ISO PMID:26950655 | susceptibility, ISO PMID:26823947 | treatment, ISO PMID:22930375
- Mefv: susceptibility, ISO PMID:22351163
- Cwc27: ISO from ClinVar PMID:25741868
- Gata2: ISO from ClinVar PMID:16199547; ISO from ClinVar PMID:20040766; ISO from CTD PMID:21892158; 1 more | disease progression, ISO PMID:22786876; ISO PMID:25241285 | susceptibility, ISO from OMIM
- Myo9b: ISO from ClinVar PMID:25741868
- Mrps7: ISO from ClinVar PMID:28492532
- Hras: ISO from ClinVar PMID:26619011
- Mysm1: ISO from ClinVar PMID:28492532
- Ivd: ISO from ClinVar PMID:25741868
- Tubb2a: ISO from CTD PMID:17330099
- Klf1: disease progression, ISO PMID:19097174
- Ctnna1: ISO from ClinVar; ISO from CTD PMID:17330099
- Il12rb1: ISO from ClinVar PMID:28492532
- Fgfr1: ISO PMID:23777766; ISO PMID:27005999 | treatment, ISO PMID:22683780
- Alg8 (ALG8 alpha-1,3-glucosyltransferase): ISO from ClinVar PMID:25741868
- Inpp4b (inositol polyphosphate-4-phosphatase, type II): ISO from CTD PMID:29415082
- Spg11: ISO from ClinVar PMID:19466474
- Col6a2: ISO from ClinVar PMID:15689448
- Piga: ISO from ClinVar PMID:10087994
- Pou4f1: ISO from CTD PMID:18206229
- Atrn: ISO from ClinVar PMID:25741868
- Rpgr: ISO from ClinVar PMID:24033266
- Tyms: susceptibility, ISO PMID:18774170
- Cst3: ISO from CTD PMID:17330099
- Hax1: ISO from ClinVar PMID:16199547
- Cd33: ISO from CTD PMID:12921496; ISO from ClinVar PMID:25741868
- Fig4 (FIG4 phosphoinositide 5-phosphatase): ISO from ClinVar PMID:25741868
- Cdc14a: ISO from ClinVar PMID:24033266
- Fanca: ISO from ClinVar; ISO PMID:14749703; ISO from ClinVar PMID:15643609
- Il4ra: ISO from ClinVar; ISO from CTD PMID:11918534
- Ifih1: ISO from ClinVar PMID:25741868
- F3: ISO PMID:2617479
- Rab27a: ISO from ClinVar PMID:25741868
- Sos1: ISO from ClinVar PMID:10675333
- Sacs: ISO from ClinVar PMID:19779133
- Acot9: ISO from ClinVar PMID:25741868
- Tnfsf8 (tumor necrosis factor (ligand) superfamily, member 8): ISO from CTD PMID:10512160
- Gpt2: ISO from ClinVar PMID:25741868
- Anapc2: ISO PMID:26046517
- Crb2: ISO from ClinVar PMID:25741868
